Organism: Homo sapiens
Source: Enrichr library DisGeNET
Set type: genes associated with a disease
Resource: https://www.disgenet.org

Genes (32):
- PCNA (proliferating cell nuclear antigen)
- RAG1 (recombination activating 1)
- COPA (coat protein complex I subunit alpha)
- STX2 (syntaxin 2)
- CRP (C-reactive protein)
- GGT1 (gamma-glutamyltransferase 1)
- IL6 (interleukin 6)
- GGTLC5P (gamma-glutamyltransferase light chain 5 pseudogene)
- IL2RA (interleukin 2 receptor subunit alpha)
- IL4 (interleukin 4)
- IFNG (interferon gamma)
- ABCA3 (ATP binding cassette subfamily A member 3)
- MUC1 (mucin 1, cell surface associated)
- MUC5B (mucin 5B, oligomeric mucus/gel-forming)
- DKC1 (dyskerin pseudouridine synthase 1)
- TERC (telomerase RNA component)
- IL13 (interleukin 13)
- ISG20 (interferon stimulated exonuclease gene 20)
- RTEL1 (regulator of telomere elongation helicase 1)
- TNF (tumor necrosis factor)
- PLCG2 (phospholipase C gamma 2)
- ACE (angiotensin I converting enzyme)
- GGTLC4P (gamma-glutamyltransferase light chain 4 pseudogene)
- SOD2 (superoxide dismutase 2)
- SFTPC (surfactant protein C)
- TLR9 (toll like receptor 9)
- TERT (telomerase reverse transcriptase)
- GGTLC3 (gamma-glutamyltransferase light chain family member 3)
- NOD2 (nucleotide binding oligomerization domain containing 2)
- FOXF1 (forkhead box F1)
- GGT2P (gamma-glutamyltransferase 2, pseudogene)
- TINF2 (TERF1 interacting nuclear factor 2)

Gene set: Pneumonia, Interstitial
